Gene list: acetylglucosaminyltransferase activity (GO:0008375)
Species: Saccharomyces cerevisiae
Database: YeastEnrichr library GO Molecular Function 2018
Set type: genes annotated to a Gene Ontology molecular function

Genes (10):
- ALG13 (N-acetylglucosaminyldiphosphodolichol N-acetylglucosaminyltransferase catalytic subunit ALG13)
- ALG14 (N-acetylglucosaminyldiphosphodolichol N-acetylglucosaminyltransferase anchoring subunit ALG14)
- CHS1 (chitin synthase CHS1)
- CHS2 (chitin synthase CHS2)
- CHS3 (chitin synthase CHS3)
- GNT1 (glucose N-acetyltransferase)
- GPI1 (phosphatidylinositol N-acetylglucosaminyltransferase)
- GPI15 (phosphatidylinositol N-acetylglucosaminyltransferase GPI15)
- GPI2 (phosphatidylinositol N-acetylglucosaminyltransferase)
- SPT14 (phosphatidylinositol N-acetylglucosaminyltransferase SPT14)
